# D-glucose:proton symporter activity

Organism: Canis lupus familiaris
Source: Gene Ontology annotations
Aspect: molecular function
Evidence codes: IEA electronic annotation

Enables the transfer of a solute or solutes from one side of a membrane to the other according to the reaction: D-glucose + H+ = D-glucose + H+. Symporter activity enables the active transport of a solute across a membrane by a mechanism whereby two or more species are transported together in the same direction in a tightly coupled process not directly linked to a form of energy other than chemiosmotic energy.

Genes annotated directly (2):
- SLC45A1 (solute carrier family 45 member 1): enables, IEA
- SLC45A2 (solute carrier family 45 member 2): enables, IEA

Identifier: GO:0005356
Synonyms: glucose:proton symporter activity; hydrogen:glucose symporter activity
Parent terms: is a hexose:proton symporter activity; is a D-glucose transmembrane transporter activity
